GO term: insulin receptor activity
Species: Canis lupus familiaris
Database: Gene Ontology annotations
Description: Combining with insulin receptor ligand and transmitting the signal across the plasma membrane to initiate a change in cell activity.
Identifier: GO:0005009
Synonyms: insulin-activated receptor activity
Parent terms: is a transmembrane receptor protein tyrosine kinase activity; is a protein-hormone receptor activity
Aspect: molecular function
Evidence codes: IBA biological aspect of ancestor; IEA electronic annotation

Genes annotated directly (3):
- INSR (insulin receptor): enables, IEA
- IGF1R (insulin like growth factor 1 receptor): enables, IBA; IEA
- INSRR (insulin receptor related receptor): enables, IBA; IEA
